Organism: Xenopus tropicalis
Source: Alliance of Genome Resources disease annotations
Evidence codes: IEA electronic annotation

Associated genes (1):
- eml2 (EMAP like 2): implicated via orthology, IEA based on Eml1 (Mmu)

Further genes annotated to more specific terms (270):
wdr81, gon7, tuba8, fktn, ppp1r15b, sars1, copb1, nsdhl, vps13c, yipf5, slc9a6, tcp10l2, rad50, tuba1c, chka, igf1, exoc7, rab18, ube3b, mycn, plekhg2, blm, xrcc4, eif2s3, cdk14,
osgep, efna5, donson, cep55, macf1, col4a2, cyp26a1, lmnb1, cdk18, med17, gtf3c3, cdk4, eif5a2, hmgb3, ermard, bub1b, sass6l, lmnb2, nosip, cenpf, rttn, msmo1, ncapd2, b3galnt2, copb2,
cdk5r2, MGC89056, wdfy4, pcnt, tuba1b, dag1, trappc10, pomk, rpl10, tuba4a, foxh1, MGC75582, fkrp, gli2, cep152, shh, ywhae, stil, tuba5, flvcr2, znf335, nars1, crppa, diaph3, esco2,
tubb, adarb1, pus7, ocln, cnot1, eftud2, rab3gap2, cep57, psmb1, reln, tubb2b, stag2, pomgnt2, ckap2l, zic5, cenpt, prrx1, gmppb, trip13, dtymk, tuba1al, arf1, ndel1, tuba1l, nos1,
kif11, etnk1, col4a1, psat1, mad2l1, nup37, nsmce2, dhx37, tp53rk, lmo4, cep85l, LOC100497157, odf2, mapkbp1, cdk6, dync2h1, actb, tubb6, trappc14, slc7a1, smc5, ier3ip1, pomgnt1, cenatac, wls,
aars2, kif20b, hic1, meis2, pafah1b1, csnk1e, ncaph, wdr62, wars1, nsd1, ppil1, phgdh, pomt1, tubal3, nde1, wdr75, crnkl1, mcph1, auts2, rab3gap1, fam20c, mtrr, tubb4a, cox7b, chkb,
asns, tti1, slc1a4, stambp, flvcr1, cask, ncapd3, actg1, wdr4, nans, nos2, arfgef2, tp73, tubb1, ptpmt1, LOC100489802, cdk5r1, cdon, tubgcp2, plaa, snapin, diaph2, acta4, pidd1, b4gat1,
cdk5, manf, tubgcp6, nos3, sass6, cep135, ptch1, flna, pomt2, nup107, ctu2, cdk5rap2, nhej1, nedd4l, atp1a2, cit, aars1, diaph1, mnt, lage3, rrp7a, dohh, tmtc3, knl1, pnkp,
trmt10a, rbbp8, slf2, acta2, smpd4, pign, mfsd2a, ccdc32, acta1, gemin4, tgif1, arx, prune1, vps13b, tbc1d20, dnmt3a, tubb4b, pgap1, dcx, nuak2, rxylt1, cars1, tprkb, vps13a, cdk15,
slc7a3, nudc, pdcd6ip, bub1, nup133, six3, zic2, ankle2, lamb1, wdfy3, actc1, rpgrip1l, spop, plch1, plk4, exosc1, tmx2, dync1i2, cenpe, csnk1d, tuba1cl, mad1l1, zic4, map1b, kcna4,
tuba1cl.3, tubb3, gon4l, large1, zeb2, tp53bp2, kif14, katnb1, slc25a19, wdr73, dph1, tubgcp4, LOC101730723, atr, aspm, phc1, trim36, cecr2, yrdc, kat6a

Disease: congenital nervous system abnormality
Identifier: DOID:2490
Synonyms: congenital neurologic anomaly
Parent terms: is a physical disorder; is a nervous system disease
Child terms with annotated genes: lissencephaly (63); periventricular nodular heterotopia (6); anencephaly (11); neurodevelopmental disorder with structural brain abnormalities and craniofacial abnormalities (1); progressive microcephaly with simplified gyral pattern and cerebellar hypoplasia (1); subcortical band heterotopia (3); tubulinopathy (10); microcephaly (175); holoprosencephaly (21)
